Organism: Homo sapiens
Source: miEAA, GO Annotations indirect mature

microRNAs (43):
hsa-miR-3689a-3p, hsa-miR-320a-3p, hsa-miR-30c-1-3p, hsa-miR-3689c, hsa-miR-5693, hsa-miR-449b-5p, hsa-miR-30a-5p, hsa-miR-30c-2-3p, hsa-let-7c-5p, hsa-miR-6779-5p, hsa-miR-6780a-5p, hsa-miR-6513-5p, hsa-miR-1273h-5p, hsa-miR-4728-5p, hsa-miR-3122, hsa-miR-4284, hsa-miR-6799-5p, hsa-miR-192-5p, hsa-miR-6089, hsa-miR-6788-5p, hsa-miR-24-3p, hsa-miR-3689b-3p, hsa-miR-338-3p, hsa-miR-34c-5p, hsa-miR-30c-5p,
hsa-miR-7977, hsa-miR-204-5p, hsa-miR-34a-5p, hsa-miR-6785-5p, hsa-miR-486-3p, hsa-miR-98-5p, hsa-miR-449a, hsa-miR-30b-3p, hsa-miR-6883-5p, hsa-miR-383-3p, hsa-miR-450a-1-3p, hsa-let-7a-5p, hsa-miR-3913-5p, hsa-miR-149-3p, hsa-miR-17-3p, hsa-miR-124-3p, hsa-miR-887-5p, hsa-miR-7106-5p

microRNA set: regulation of serotonin uptake (GO:0051611)
